# PHTF1

Organism: Homo sapiens
Source: miEAA, NPInter mature

microRNAs (3):
hsa-miR-25-3p hsa-miR-410-3p hsa-miR-615-3p
